Disease: juvenile polyposis syndrome
Species: Homo sapiens
Database: Rat Genome Database disease ontology annotations
Description: A gastrointestinal system disease that is characterized by predisposition to hamartomatous benign polyps in the gastrointestinal tract, specifically in the stomach, small intestine, colon, and rectum.
Identifier: DOID:0050787
Synonyms: BMPR1A-related juvenile polyposis; familial polyposis of entire gastrointestinal tract; GENERALIZED JUVENILE POLYPOSIS/JUVENILE POLYPOSIS COLI; JIP; JPS; juvenile intestinal polyposis
Parent terms: is a autosomal dominant disease; is a Cronkhite-Canada syndrome; is a Hereditary Neoplastic Syndromes
Child terms with annotated genes: juvenile polyposis-hereditary hemorrhagic telangiectasia syndrome (1)
Evidence codes: EXP inferred from experiment; IAGP association of genotype and phenotype; ISS sequence or structural similarity

Genes annotated directly (8):
- SMAD4 (SMAD family member 4): EXP from CTD; IAGP from ClinVar; IAGP from OMIM; 46 more
- GLUD1 (glutamate dehydrogenase 1): IAGP from ClinVar PMID:16287957
- LOC130004245: IAGP from ClinVar
- LOC130004258: IAGP from ClinVar PMID:16287957
- SLC12A1 (solute carrier family 12 member 1): IAGP from ClinVar PMID:25741868
- BMPR1A (bone morphogenetic protein receptor type 1A): EXP from CTD; IAGP from ClinVar; IAGP from OMIM; 26 more
- ENG (endoglin): IAGP from ClinVar PMID:28492532
- STK11 (serine/threonine kinase 11): IAGP from ClinVar; IAGP from ClinVar PMID:25186627; IAGP from ClinVar PMID:25741868
